# PMC8335898-12864 2021 7904 MOESM12 ESM.xlsx-up Fts1 Vs Fs1-Unnamed 7

Organism: Homo sapiens
Source: Enrichr library Rummagene signatures
Set type: gene sets mined from supplementary tables of open-access papers
Resource: https://rummagene.com/

Labelled up (327):
GFPT1, RBM6, THUMPD2, ARHGAP5, SPRY2, EHF, GON7, NDUFB10, NKTR, KCNV1, RPS5, PQBP1, TNRC6A, GORAB, MYH9, DUT, SON, CLIC6, SAT1, MTHFR, CLINT1, ADNP, HIPK2, CDC14B, NEMP1,
DCUN1D3, YARS1, DSP, ELOA, ERCC6, BTAF1, SAV1, HMGCS1, BCCIP, SORD, MYBBP1A, ARID5B, SMC3, DIPK1A, RPL36A, GOLGA4, PTK6, SSRP1, RPL8, PANK3, KRT8, NUCLEOLIN, ZNF512B, TPT1P8, RPL27,
RALBP1, PAF1, APTX, SOX9, BIRC3, HYPK, MATCAP2, SOCS4, CCSER2, MORF4L2, TBX3, ANKRD12, TLE5, AHCYL1, B4GAT1, RIOK3, KLF5, PNRC2, RABGAP1L, THRAP3, RAI1, PALS1, MT-CO1, BHLHA15, TENT5A,
RBM47, RPSA2, TTF1, TRIR, FAM120A, ZFYVE16, SFPQ, CSE1L, INTS6L, H2AJ, BTG1, CASC3, NLGN1, CFDP1, VEPH1, PRPS2, ADAT1, LUZP1, ARHGEF2, MACF1, TAF7, RNF146, DRGX, SLK, ARL4A,
RAB27A, VPS52, FAM107A, RPS3A, SUDS3, NRIP1, PHACTR4, ZNF786, PIGC, MSH6, ZNF513, CALM1, RRAGA, NPL, MTIF2, RTL1, SIPA1L3, GATA3, H1-10, CHD9, PSD3, SMAD5, ATF7IP, EIF3A, INPPL1,
RBM12, LRATD2, PRKD3, RBMX, AMOT, HNRNPA1L3, MYO1B, SERBP1, PDCD4, NOLC1, FAM3C, ZNF148, CDO1, UBXN1, GIPC2, SMAP1, YTHDF3, ANKRD66, IKZF2, S100PBP, EDC3, TBC1D8, CALR, HNRNPA1L2, TAF8,
NCOA5, RASIP1, RPL18, RPL36AL, RPS26P11, FBXL18, GOLGA5, MT-ND1, METTL15, PPP2R5D, CEBPG, WAPL, MSRA, FOXRED1, ITSN2, SULT1C4, MAPK8IP3, RPL10A, MUC15, LDOC1, BRD2, MT-CO3, SLAIN2, DICER1, CCDC182,
CDH18, GPN1, NFIB, SUCO, CCDC186, RPL32, RPL24, GATA2, SRSF6, EDDM3B, TXNIP, THNSL1, MECOM, DMXL2, CAMK2N1, RPLP2, OR2C1, SPZ1, NHSL3, NPTN, BOD1L1, TNRC6B, TPT1, BNIP3L, KMT5B,
RPS11, PJA2, EPG5, UBTF, NUDT19, VCP, BRD4, BTG2, GRHL2, RPS20, DCLRE1C, HNMT, CYB5A, NUDT9, CCND3, SMIM14, PCF11, RSL1D1, NDUFS1, ELF5, PFN2, DYNLT2, FEM1B, PAIP2, LRFN2,
FKBP5, PIK3R1, HOOK2, METTL21A, TAB3, TUBA1B, TLCD1, NTNG1, ZBTB38, EZR, SHROOM3, P4HB, DACT3, CLDND1, MGA, RESF1, ATP5F1A, RPS17, SLC46A2, ZC3H18, BRD10, STOX2, SP3, CAVIN1, COG1,
COPA, GOLPH3L, TSGA10, GLA, MRPS28, NHLRC2, CHD8, NUFIP2, FOXO3, MRPL18, SSR2, MT-CO2, ANKRD53, SF1, HOXB6, SHCBP1L, AFF1, SREK1, BCR, NR0B2, CSTB, VCPIP1, ZKSCAN1, PNRC1, SNTB1,
CLTC, CCDC14, DNTTIP2, HNRNPA1, RPAP2, HYAL1, OGA, USP9X, MAGI1, NPEPPS, LIMA1, NOL8, SF3B2, AASDHPPT, KLHL24, SERP1, METTL15P1, RPS26, HDGF, ESCO1, SULT1C3, SND1, ZBTB18, TNRC18, KRT2,
CDC14C, ARCN1, SPTY2D1, CDK2AP2, FOXM1, GLTPD2, KANSL1L, VIRMA, VTI1B, TBL1XR1, MIOS, RPL7L1, MAP3K4, DHX32, SLFN14, STAT5B, RPSA, MAST4, TMEM260, ARIH2, YTHDC1, WDR44, EDDM3A, MTUS1, TMSB4X,
SLC35B2, RPS4X

Study: PMC8335898
